Organism: Homo sapiens
Source: KEA3, STRING library
Content: functional partners from STRING

Associated proteins (1167):
PTGFRN, KLF2, VCL, F10, JAK2, EIF5B, ID3, MYD88, CXCL1, ISG15, SFTPA1, KIT, SGF29, FGF21, HMCN1, SEMA5B, ADAMTS9, SNCA, FOXC1, IGF1R, HNRNPL, HOXA9, MYOF, SEMA6A, AMOT,
PDCD10, MSX2, ZEB1, RAG1, EGLN3, TBXT, ITGB3, FRS3, CADM1, ALCAM, BDNF, PKM, DLL3, PROK1, HES3, ISLR, TNNT1, ROBO1, FBLN5, ANGPT2, CCL21, ANGPT4, ZNF444, A1BG-AS1, B2M,
MT-ND2, NRG3, DKK1, SCARF1, WDFY2, VSTM4, VPS51, PLEKHG5, GPC1, ROBO3, RHOF, HMCN2, MEF2C, PF4, GLI2, CAPN1, ETS2, PIK3R2, TLR7, RAPSN, SELE, GATA5, TCF4, ADAMTS1, DOK5,
HOXA3, PLG, PFKFB4, SPARCL1, LRP6, F2RL3, SEMA6B, RGS5, SVEP1, MXRA8, GRAP, ROR2, ADGRE1, LRFN5, COL4A1, PPARGC1A, GAS6, CXCL5, NANOG, ROBO4, BMP4, ALK, MYL2, PDGFRB, CDH17,
SLC30A2, STAT5A, CD209, CSF1, CDX4, CAVIN2, LNX2, SEMA3E, ANGPTL7, GRB10, POU5F1, IVD, EGLN1, ALPL, FZD1, PTN, MMP17, COL4A3, SEMA6D, MYF5, LCK, CCL2, EPHA4, KL, NPHS2,
SOX2, SMARCA4, TBX4, ISL1, SEMA3C, BMP6, HGFAC, ITGAX, CXCL3, PTPRQ, NF1, SPARC, NR2F2, MYH6, SEMA7A, GABARAPL1, GGT1, BCAR1, ACVRL1, VEGFB, HSP90AA1, EPHB3, SEMA4B, EPHA1, UBC,
CSF3, PI15, CD248, EPHX2, SDC4, CD3E, PDGFD, FGF4, CALD1, DOK3, ADGRF5, TLR9, CCR7, GMPS, EFNA3, LRP1, EFNB1, APOB, PES1, MX1, H2BC21, TINAGL1, LEPR, ID2, SEMA3A,
CNN3, RAC3, MCAM, GABARAP, SHB, TBX2, BCL2L1, FGF23, AGTR1, SLIT2, CCND2, ALB, NRARP, MRC2, NTN5, NPHS1, VEGFD, WNT11, ELF2, MMP27, CCN1, TJP1, LGALS3, BMP7, COL18A1,
DROSHA, PLXNA2, TYRO3, SPI1, F3, BEND5, PRSS3, TNFSF15, ZEB2, GATA4, FGF2, NDST1, PODXL2, DOCK4, CAT, PTH, RUNX1, MMP13, CCM2L, COL2A1, SMAD6, MMP12, HSPB2, PODN, MST1R,
LRRK2, NOTCH3, LDB1, CYBB, VWF, PTPRO, HHEX, MPO, HOXB3, PLCG1, FAU, CYYR1, BMP1, CREB3L1, ANGPTL1, PROX1, IL3, MYB, NID2, HOXB4, HAPLN1, FGFR2, CSF1R, LRP5, ABCG2,
ID1, WLS, ACTA1, NCK2, PARK7, NTNG1, IL18, FN1, GPC4, NEDD8, KCNJ8, GJA5, VEGFC, SULT4A1, ARAP3, CCL5, FGF17, EPHB2, RUNX1T1, AFP, ELF4, PLCE1, OCLN, ANPEP, EFNB2,
SMAD2, SUCLG2, COL1A2, ESR1, SNAI1, ANGPTL5, SPRY4, PKDCC, PTPN1, MMP7, PTPRR, EDNRA, DRD4, AXIN1, FLI1, VASH1, ACTB, TLR3, ECSCR, ENG, SMAD3, OGT, KLB, JUN, BMPR2,
AXIN2, FES, HPRT1, SPRED1, FLT1, MYL9, SOX9, ZFPM2, ITGA1, ERBB3, CYP4F3, PTPRJ, MIXL1, PIK3R1, BMPR1A, CDH1, PGF, GRAP2, GATA3, VCAM1, SLC2A1, MAPK14, SFRP1, S100A4, SEMA6C,
FGF11, MAP1LC3B2, FOXO3, GPC2, MRGPRF, RHOA, CD200, SHC3, MAFIP, FYN, EPHA7, MXRA5, MMP15, FRK, CLDN3, CDKN1A, MIF, ETV2, PFKFB3, ANXA5, CSPG4, CASP3, CTHRC1, RET, IGFBP5,
PLCB4, HRG, ZNF366, EPN1, KRAS, IL11, CDKN1B, TRIL, PLAU, PLCG2, PIK3CB, RAC2, NTRK2, ITGA6, HOXA5, EPPIN, NOS1, MT-CO1, ECM2, FABP4, F11R, FMOD, EPHB4, ARG1, PLXNA4,
HNF4A, BMP8B, RHOJ, VEGFA, PAX2, IFNG, BGLAP, DLL1, CCL22, HHAT, SHC1, ROR1, RPS27A, EIF2AK3, BMX, ITPKC, PTPRC, FGF19, LYVE1, CXCR4, LRIT1, JAM2, RUNX2, LAMP1, NOTCH4,
PEAR1, AR, CAV1, CXCL2, TGFBR1, TAGLN, AGGF1, PTS, BMP10, DCN, EFNA5, RCAN1, SNAI2, SPAST, MKI67, LOX, DOCK3, BSG, LCN2, NTN1, AGT, IL4, MAPK8, PLXNA1, FLT3,
ITGB2, EPCAM, CEACAM1, FBLN2, CD47, ITGA2B, TIMP2, ARHGAP35, CCL20, DOK7, HEPH, ITGA4, CD38, FGF7, DYSF, EGFR, ALDH1A1, STAT5B, GLI1, SRF, MT-CYB, PROM1, REL, INSR, PLAUR,
FLT4, PLXNB1, IL15, SEMA4C, FOXA2, RAC1, AQP4, NEURL1B, EFNA4, ZNF423, AREG, SMAD7, CD80, TIMP3, WNT1, CTNNB1, PLCB2, RASIP1, IL7, FBXL7, MYOD1, KLF1, CCM2, UBQLNL, UNC5B,
BCL2L10, EGFLAM, ICAM1, IGF1, CREB3L2, APLNR, HEYL, FOXH1, CHST14, SPRY1, PLCD3, FRS2, GP9, RAMP2, IL10, ACKR3, NEDD8-MDP1, NDP, FSTL1, MMRN2, TWIST1, MLEC, WNT7B, TNFSF11, TGFB1,
CXCR2, PSMA7, PAX3, FGF9, TIMP1, NTRK3, COL6A1, OLR1, SLAMF1, FMN1, CD86, CXCL10, HSPG2, VAV1, CSF2, IGFBP2, SMUG1, CFP, CCN2, FZD7, FKBP1A, FCF1, SOX7, GDF2, LUM,
CTTN, CXCL16, FGF18, ANGPTL4, DRD2, FGF3, ERBB2, MTOR, CALCRL, TNFRSF1A, CDKN2A, ELAVL1, WNT4, PTPRK, LGR4, GPC6, BGN, NTM, SIGLEC1, F2RL2, EGR1, TRAF7, ADAM17, ERBB4, NRG1,
SERPINE1, WNT7A, UBE3B, EPAS1, ACSBG2, RAD23A, PLCL2, NT5E, TLR8, HOXB5, ACTG1, RAG2, JAG1, ADORA2A, MME, CYP2J2, DOK6, NDN, IL1B, IDO1, SOX18, LEF1, NTNG2, CLEC5A, SEMA4D,
ANG, ANKRD49, FOS, SEMA3F, CBLC, STAT6, TLR5, TAL1, CASP8, TNFRSF11B, NCK1, JAM3, MMP20, CLDN5, GDNF, CD93, CA9, PLCL1, CXCR1, DDX53, NTF4, EPC2, USH2A, IGSF3, AXL,
MGP, TNNI3, POLR2H, VLDLR, ACVR1, SRC, CD151, CD163, IL13, GRAPL, EDN1, CD48, RHOD, SEMA4F, EPHA3, TFRC, SPP1, EPO, IGSF8, CRKL, EPHA8, KNG1, PDPN, LIF, RAD23B,
GJA1, CXCL9, IRS1, CD9, ANGPTL3, ACTA2, MMP10, NGF, ANGPTL8, MEOX2, RAP1A, MAG, CLEC11A, CYP2C8, HAND2, SYNPO, CSMD2, DVL1, TERT, MAPK9, ATF6, GJA4, AIF1, TCF21, CDH5,
FGF5, SLIT3, MDK, ATR, DLL4, CBLB, GAPDH, FGF6, TMEM204, DICER1, CCR2, CREB3L3, FOXD1, AOC3, GRB2, LMOD1, GGT2P, MMP2, DDX41, COL14A1, MFGE8, THBS1, EP300, EPOR, TLR1,
ADM, PTPRB, VCAN, PDGFRA, CCR4, LYL1, SERPINF1, NTF3, MYCT1, CD63, MMP3, NRP1, TFPI2, PIK3CA, APLN, SEMA5A, MAP1LC3A, ACAN, MMP14, ABCB1, PAIP2, LRRC4, NFKB1, FGFR1, RHOB,
DECR1, IGFBPL1, RASL12, F2, UBQLN1, RASA1, IL5, CCL4, FER, FZD5, RORA, GP1BA, SEMA3B, RAF1, LRRK1, HEY1, PROK2, DRD1, SFRP2, PLCZ1, REN, FOXO1, FGF1, MYOCD, GFAP,
SELL, DDAH2, SERPINC1, CD74, ECT2L, IKBKG, GRB14, ETV6, NOTCH1, PAX7, IGFBP7, CD68, GATA6, NOS2, LINGO1, SOD1, CCR1, IL2, MON2, LMO2, CDKN1C, AGTR2, CLEC3B, SNRPB, SIN3A,
TTN, SEMA3G, TET2, IL3RA, UBL4A, MDM2, KITLG, CD19, TBX1, GABARAPL2, FGF13, ANGPTL2, WNT2, MAP1LC3B, ANOS1, TNIP2, DHH, TWIST2, MAP1LC3C, HMGB1, CCR5, NRP2, HRAS, MYOG, WNT5A,
PTK2, PRL, INS, MAL2, SOX10, SP7, CREB3, DPP4, PBX1, CLEC10A, SYNGAP1, EPHA6, MAPK3, MMP9, PDGFB, CHL1, LCT, EFNB3, H3-7, DOCK1, FGD5, FLRT3, NPPA, GPC3, CREB1,
TYK2, POSTN, ESAM, RBPJ, MEIS1, EYS, SOCS1, PROCR, PDE5A, DOK2, EPN2, PTGS2, DRD3, APOE, LEP, TIE1, LHX6, ADIPOQ, RTN4R, PAX6, PI3, FOXP3, DYNLT1, ANTXR1, TTR,
BMI1, MAPK1, CRP, CDKN3, SEMA4G, FCGR2A, WNT3A, PTPN12, EPHA10, ARHGEF15, SOX17, PLXNA3, ADGRA2, SMAD5, ERG, MAP2K1, AQP1, APP, MT-ND4, ELN, PLPP3, CLEC1B, RRAS, COL1A1, VTN,
UBQLN3, LRP8, ITGA5, AGER, TYMP, TP53, PIK3AP1, MYOM2, GPIHBP1, MET, SMAD4, PTPN11, STAT3, VWA7, ABL1, DOCK2, CDH2, FGF8, TBX20, ACE, TBX5, HGF, GRB7, L1CAM, PTK7,
RCHY1, NINJ1, CD101, MSTN, S1PR1, GGTLC3, OPTN, TLR6, HBEGF, ITGAV, FRZB, DOK4, TLR2, PDGFA, NCAM1, HAPLN2, CADM4, PLCD4, VWA1, MUSK, EGLN2, HEY2, EPHB1, PTPRG, CD40,
FASLG, SPART, BNIP3, PDGFC, SFTPC, TLR4, PLCB1, MRC1, NES, FLT3LG, AKT1, DCX, PTCH1, DOCK5, BANK1, PRKG1, NOX4, ANKK1, TNS1, TGFB2, CX3CL1, MYC, LRRC17, SHC2, IGF2,
CYCS, FOXF1, COL3A1, F2R, TGFA, CCL11, LRRC32, CAVIN1, DNTT, NGFR, ESRRA, EPHB6, CD34, SPHK1, NIPA1, PLAT, NTN3, GLMN, ESM1, LRIT3, GATA2, HRC, UGDH, HMOX1, FCGR1BP,
NFATC1, CUBN, CTNND1, KLRK1, TBX18, PTPN6, VEZF1, GPT, CBL, FGF10, FGF20, UBQLN2, AGRN, CLEC14A, CD274, FOXO4, RBFOX3, ICAM2, ENTHD1, UBBP4, TGM2, OSM, F8, CFH, CXCR3,
UBB, PECAM1, PLCH1, TFPI, SEMA3D, DDR2, CD44, HIF1A, MAEA, PXN, NOG, CCL17, ADAM10, ADGRF1, ABCA1, ZFAND4, CSMD3, PLVAP, PRRX1, ADAM15, SOS1, MSR1, ELK3, NOS3, NOTCH2,
IHH, FMNL1, MPL, PLCB3, PKD2, CCND1, FOXC2, CCL3, CA13, UBL4B, FGF12, LRRTM1, KDR, PLD2, DAB2IP, MFSD2A, MYH11, EGF, IL34, ARNT, SELP, FGF22, UBQLN4, PODXL, WDTC1,
FCGRT, HOXB7, SHH, TEKT4, FBN1, OGN, THBD, MMP1, EDIL3, GATA1, CA4, FMNL2, CASR, JAG2, BEND3, UBL7, PCDH7, METAP2, DCBLD2, STAT1, ROBO2, SOD3, MAP2K7, EFNA2, CTSB,
EFNA1, RELA, SOD2, CDC42, CXCL12, CTLA4, SEMA4A, PPIG, WNT2B, CITED2, UBD, SPRY3, DRD5, SHC4, EMCN, ITGA9, ADAMTS5, FCGR2B, COMP, ENPEP, BMPR1B, PTEN, SPRY2, MATK, LCTL,
FUT4, ADGRL4, FGF16, LDB2, FCGR1A, TLR10, CNN1, PLCD1, LAMA2, CXCL11, POTEF, ITPKB, FST, CD33, LYZ, DOK1, MMP8, AKAP12, NTRK1, SLCO2A1, EPHA2, ITGB1, FGF14, HEG1, EGFL7,
EREG, REM1, IGDCC3, ABL2, DKK3, THPO, TGFBR2, THBS2, IL6, PLCH2, COL4A2, DAB2, TRIM33, ANGPTL6, KRIT1, BOC, CCL18, FZD4, IL17A, CD22, LPL, CADM3, CDH11, RYK, KLF4,
CX3CR1, CLEC7A, IGFBP3, NID1, CEBPA, ARG2, TSC2, FRMD6, ETS1, USHBP1, GFI1, THY1, PLXND1, OASL, LGR5, SIRT1, NKX2-5, GCH1, GFI1B, LDLR, CRK, MEDAG, TNFRSF1B, ADORA1, WT1,
ITGAM, CD24, ABCC6, ANGPT1, ARHGAP29, NRAS, EPN3, MERTK, VHL, PLXNC1, BMP2, MICA, EDNRB, PPARG, CXCL8, GJC1, TNF

Kinase: TEK (TEK receptor tyrosine kinase)
